Organism: Homo sapiens
Source: Enrichr library ENCODE TF ChIP-seq 2015
Set type: target genes near binding peaks of a transcription factor in ChIP experiments
Resource: http://genome.ucsc.edu/ENCODE/downloads.html

Genes (1588):
ENGASE USH1C PROM2 DDX52 MFN1 PFKFB3 CLCN7 DHRS13 COX6B1 YLPM1 CEBPZ RPAP3 SEC62 PLEKHM1P1 EXOC1 HOXB13 NDUFAF7 SERPINB5 PROCR DPH3 L3MBTL1 CDC45 LOC645212 ERLIN2 ARF5
RIPK4 KCTD13 LTO1 ENPP5 YIPF5 PDZD11 MAOB C11orf52 TMEM185B SC5D SPOCD1 ICMT LSM10 SLC30A3 NPAS2 ANO9 HSF2 EIF3G GATC PRRX2 PBDC1 UCK1 PRKRA ZC2HC1A IFI6
RASA3 GAS2L3 THSD1P1 PEX11A NAA35 PILRB OGFOD3 SLC35D2 RBBP9 CDC14B NDUFA12 FIG4 MIR3615 KDM2A PCCA SRPX2 INTS6L PEX6 MICU1 ASB3 JADE3 ENTR1 H2AJ CAP2 WDR91
FOXN3 KRABD4 GTF3A ZNF613 GFM1 SLC25A29 MAP2K4 ARFRP1 AK8 TFAP4 SPTLC1 ZNF628 RBL1 ZNF267 ZNF224 NPHP4 PMS2P3 SHARPIN SLC27A2 BTBD10 OPA1 DFFB ZNF594 PIGC ZNF329
ATP6V1E1 BCL3 COPS9 ZNF629 NDUFAF1 TTC39B UTP23 C5orf63 LOC100289561 FAM204A CHD8 CALB2 PPCDC ARHGAP33 TOB2P1 RPS10-NUDT3 SMAP2 EXOC2 ZNF684 CES3 ATP9B EHHADH MOAP1 CSRP2 C1orf210
PNPT1 CHST2 ATR ZSCAN21 HTT ACO2 MRE11 USP33 RBBP8NL URGCP-MRPS24 ACER2 LOC96610 ZNF138 CBLC PSMG4 BEX2 OTUD7B VPS33A ZNF227 TMED9 HOTAIRM1 ARMCX6 NKX3-1 COG6 PRPF38A
CEP112 ZNF765 ARL8A MIR3928 RBSN MXI1 DLL4 MCU PPIB FRS2 PIN1 CXCL3 EFCAB7 CYB5R4 ZNF587 SNX1 WDR33 AKR1E2 ZBTB17 MINDY2 TIMP1 FKBP7 PUDP BAHD1 C11ORF48
SELENOK SUMO3 UPRT SAT2 MTRR IFIT1 PRPF18 ZNF337 SYNRG GTF2H2C_2 CALM1 QTRT1 SLC37A4 NCBP1 ERICH6 FBL SPATA7 LMTK2 TM2D3 EFCAB11 TMED3 USP46 SLC15A1 SCAP PIGY
PFDN5 ETFA NHERF1 MAX SSR2 PYGM SLC39A3 G2E3 COMMD3-BMI1 TMEM59 PIGZ GPSM2 CDK18 GNPTG RBAK-RBAKDN CLSTN3 MMP14 ZNF35 EML4 IQCB1 COMMD1 BRD3OS ARPC1A FBXL2 KCTD18
RBP7 MAP2 RANBP6 LOC100507300 PTPRS EIF2B1 UBXN2B SNU13 HSD17B11 MSRB1 CXCL16 YKT6 DGCR6 RPS6KA1 TCFL5 LOC441242 MCAT AP3M2 BUB1B CHCHD3 PPP1R3E KDM4C PSAP ZNF354B PRXL2C
SNORD10 EDC4 AP1AR PML HIP1R CASZ1 TMEM161A SLC7A8 OSER1 HJURP PPIE RAB11B RHBG LIPA C1RL DHX34 CCDC25 ZCCHC9 FUNDC1 CCT6A3P CENPW KBTBD8 LOC257396 RAET1G BAK1
TRIM21 CMC1 MYSM1 QARS ATAD1 ABHD17A ZSCAN32 GRHPR VPS8 CENPV RAB3D XYLB MCCC1 AMOT TEX30 NTHL1 LAMTOR3 NR3C2 CENPC TRPM4 AP3B1 LOC100131564 PSMA6 FARP2 CIP2A
VPS33B FOXO4 MANBA E2F4 TSKU CTBP1-DT MMP28 NOTCH2NLA FRMD8 LOC100499484 SPRY1 SLC25A27 TIPE1 CHIC2 TPST1 SEC63 NBAS TINAGL1 MB21D2 GABARAPL2 EIF4G3 GNB1 SLC35G1 SEC22B POLR2J4
UBE3D YTHDC2 IARS1 ATG9B SPEF2 PIGT COA6 SYT17 ABHD15 FRG1BP EML1 NOSIP FOXRED2 FBXO34 HDAC3 CKAP5 SLC7A5 PLD6 LOC100506963 CDC42 ZNF205 SOCS1 C3orf80 RPS6KB2 DGKA
HMGCS1 KLF5 SLC11A2 SPRYD4 SRGAP3 PARS2 TMEM38B TBCEL PDK4 TRIM62 CAPZA2 LIMK1 RBM17 MCM3 ZSWIM1 GIGYF2 C6orf89 FLT3LG DCAF5 YTHDC1 LGALS3BP PRMT6 EID1 MSH6 ZNF593
IDE PARD3 AEN SCAF4 CCDC138 NDUFA9 GLIPR2 RIOX1 MAP3K7 ZNF611 SPIN3 TDRD7 BMS1P4 TLR5 DYNC1H1 ZNF837 CTF1 COL18A1 MMP17 L3MBTL2 XRRA1 WFDC3 TRAPPC11 ZNF91 CTNNB1
LACTB RBMS1 PBK PA2G4 PDE5A TOP3B LGALS8-AS1 ZNF112 RAF1 IFT43 VCF2 DNAJB9 ARHGAP11A TNS4 SGTA SLC25A40 TET1 DCTN5 CCDC71 FERRY3 WDPCP B2M CNTROB CTTNBP2NL ARHGEF18
SH3GL1 SHMT1 CDIP1 SSU72 RABL2B SLC25A16 RAB4A ZNF101 SLC25A30 A4GALT ZC3H7B KHSRP EIF4EBP2 CILK1 CDIN1 PKN1 FOXO1 LOC401397 MYO1B EIF3M RADX RCN1 RNF8 LINC00265 ZNF266
SLC7A5P2 TCEAL9 PPP1R14C GSTO2 NES ZNF845 KCNG1 GPCPD1 NUP85 EFNA4 RIMKLA NOC4L C1QL4 POGZ C1QBP SCRN3 ZFYVE27 RPS10 DNAJC24 NAGA KLC4 SEMA6A SYT3 PRELID2 CDC123
HERC1 RAD21L1 NEO1 LOC100286844 UPF1 TOMM20L ME2 CEP85 GNA13 CCDC28A TFIP11 MOB3C FHOD3 EIPR1 JCAD TMEM120A POLRMT DGCR2 LNPK FZD3 NDUFB6 TTC27 CPAP LIG4 MPP1
PRMT7 METTL16 BCAR1 TACO1 EIF2D BBS4 FAM110A SYTL2 PALLD TICAM1 RPUSD3 PMEL SACK1D GTPBP4 SPPL2B TRMT10C RIBC2 KIAA1586 ZNF548 NHP2 RIOX2 NARS1 PTPN18 MON1B CARS1
PDXK ACAD10 MPZL1 SMC6 EPM2AIP1 MCRS1 MAPKBP1 SECISBP2L SMAD5 IGHMBP2 PLIN5 NIN CTTNBP2 UBLCP1 FH SMARCD3 WFS1 BRAP RCL1 ENDOD1 PIH1D2 ZNF44 DPY19L4 SAMM50 SSR3
PDK1 NME3 ASPM CDA PKIG TOR1A FAM13A ANKRD6 CTSB MRFAP1L1 TMC6 KLC3 NAA25 RHOD TAB1 ESYT1 SYK ASL KIAA0825 ANAPC15 SMYD4 PIGK COX17 THOC1 ZNF107
RIGI UBL7 PGGT1B NDUFV1 OTUD3 SUMF1 ATRX PRPSAP2 MRPS31 NPLOC4 CIAO2A ITM2B PLAAT3 CHMP4B RNF217-AS1 PLEKHA8 SBDS RRP8 NDOR1 KLF15 EXOC4 RFC1 PIK3R4 SNAPC2 LIN52
PDLIM1 TBCD MED18 SYNJ1 NDUFB1 SELENOS API5 AGPAT4 RARS1 OSR2 GPATCH8 ZC4H2 TEF BBX BTD ARSA TTF1 RRN3 ARSG JPX RHOBTB3 GNPDA2 LEPROTL1 CRB3 TAF1B
TRMT10B EXOSC3 LCA5 FAM149B1 TEX2 SNX8 GON7 ABT1 GSEC WASHC2C KDM5A MIER3 MAPK14 RBM5 GTF2A2 ALKBH2 DPYSL3 IRF5 IDH2 HEATR5B KAT2A DCAF15 ANAPC1 ABHD13 HMOX1
ATF7IP2 PALB2 USP45 DCTD AP1B1 TCAIM POFUT3 PADI2 NDUFA5 C1orf52 INPP5J MRPS18A ZNF451 MOB3A INTS12 PPP1CC TMEM106C DBT CCDC117 UBR1 AFAP1 EOGT UBA3 ERO1B TIMM17A
SGO2 LOC283922 FAM131C AGTPBP1 ZNF214 RAB27A MYO5C LYAR INPP5K CCDC34 CORO1A FANCE SRSF11 SNRPB TMEM67 CGN LOC100128164 GNPTAB KIFAP3 ADAT1 ZNF620 BNIP3L GAK DHX57 SNORD4A
KIF3A CYBRD1 ARID5A PTPN3 LOC401052 TMEM231 GPD1L NKIRAS2 EMB NDUFAB1 AP1M2 EMC2 EBPL SUGT1P3 TIPIN GEMIN4 ZNF92 LOC100505826 ZNF430 SLC71A2 PIAS2 CCDC93 PRRG4 KLHL20 LEO1
SLC12A7 ZNF483 SMIM11 MFSD2A ARL6IP5 ALG1 BDNF-AS SPNS2 THOC2 PCMT1 PMM2 AP1S3 POLR3H ZNF282 CFAP74 HAUS5 FUT1 PELI1 LOC730101 CAT PHLDA3 NMU DPYD AP1S2 CTU1
ZNF211 RBM19 GTF2F2 WLS NGDN ERCC4 POMT1 LOC643339 SHISA4 GMPR2 ZNF622 RNF114 THRAP3 GPR87 CYP4F22 MSX1 CDK20 NAA38 AGFG2 SLC29A3 LOC100272228 LOC284385 EPB41L5 CCDC180 ENY2
CINP TMEM151A ACAP2 PSENEN SEPTIN7P2 ACSL3 DENND2C SCPEP1 GPX8 BYSL TCIRG1 UMPS TCTN2 PPP2R5B TMEM59L UBE2T TIAM1 C1D AGFG1 XPO5 DDX12P PIK3C3 FAHD2A TMC7 MIS18A
LOC100506866 CCDC163 RRP15 FBXO4 CDK7 OCIAD2 FCF1 SMIM8 TJAP1 PEX19 RRAGD ATP6V0A1 CRYBB2P1 RRP7BP USP39 B3GNT7 RABEP1 NEIL2 MRPL21 PDCD7 TFCP2L1 DPH1 ZNF551 DRG2 ZC3HC1
CRLF3 RNPC3 TESMIN VASN CHST11 CRBN RAB5C UNC50 BAMBI ZNF503-AS2 ZNF350 FEM1C OSGIN1 TRPV6 LOC283050 TOR1B RTN4IP1 HSF2BP WRAP73 NLE1 ATOX1 RASSF5 PNN DOP1A BLVRB
SLC48A1 DEPDC7 CDC26 LOC387647 TMEM41B EXOSC2 PEPD ADGRV1 MCUB SEC14L4 PGRMC1 EEFSEC CLIP2 SPC25 PLD2 AACS GPR20 TRIM24 RALGPS1 ARHGAP44 ECE2 LTN1 ZNF708 UQCRFS1 SRSF6
MRPS24 SUCLA2 PIGL SLC19A1 EPHB3 UNC79 CLTA GLRX3 CTSH TTC38 EPS8L1 NEDD1 IDH3G TMCC1 COX8A DHX36 WDR31 CREB3 COX4I1 LRRC8E POLD2 APMAP FBXL20 PHETA1 ARL8B
ZNF17 DLGAP5 ST6GAL1 BEND3 MYDGF SRP14 DUSP10 NUP50 ARNT CYLD CCDC159 XRCC6 RRM1 LINC01547 CTDP1 MYORG ZNF616 BCAT2 PRORSD1P SIL1 LOC100131067 RFXAP SEMA7A MMD ZFYVE1
LSM7 FBXW8 GEMIN2 RASA1 TMX3 SLFNL1 AXIN1 MAP2K5 AGGF1 NFE2 PERP ZNF586 HEXB LOC100507588 TXNL1 MID2 ARMCX5-GPRASP2 COL6A2 ATP6V0E1 TMT1B KIF5A CDK6 TGS1 FBXL8 MX1
SLC6A9 PEX11G FBXO32 GORAB LOC728613 TIMM29 ACSF2 CSTF3 SLC7A6OS EMC3 NPHP1 RRP7A MELTF ZNF517 SNIP1 ZNF502 SLC36A1 MIR1915HG RAD18 BBS1 PRPF3 RABAC1 ZSCAN9 DHX37 PRP4K
ZNF408 NENF MKLN1 RPS4Y1 C2orf69 AKAP8 ABHD2 RWDD2A ORC3 COA3 IFT122 FAM234B HLF ST3GAL5 DNM1 KLF12 TSLIG3C COG8 NSMCE1 CDC27 METTL26 HMGXB4 LOC100287482 GFPT1 SRPK1
CMAS MRPL39 KIF21B BTN2A1 RAB7A FKBP8 SRP68 AFF4 BRMS1 STARD8 CD46 CUEDC1 ERCC3 METTL15 VMA22 FAM168B KCNN3 EDC3 IRAK2 RPL36AL AREL1 POLK LOC730102 NLN THBS1
GEMIN5 CHAC2 ACVR2B ARHGAP8 RNF166 COPB1 TSPO ZNF816 ZNF490 STOML1 SLC9A6 GPR63 BBS7 ZFP37 SLC25A4 ZNF25 HAX1 DNAJC16 NPTXR TTC1 RPS6KC1 PACC1 POLR2C SMAP1 MED8
MIR1469 CENPF ZNF239 DCK KTN1-AS1 RDM1 BACE1 DHDDS GALNT4 CYP2S1 TFAP2E PTGES BIRC3 SDCBP ARFGEF3 TMEM106B NUP43 LANCL1 PEBP1 TRIM7 ORAI2 XPR1 CSTPP1 SMU1 DEPDC4
LINC00460 COMMD2 SLIRP IP6K2 NOM1 TERF2IP EYA3 ESPL1 DHRS7B FAM227B THUMPD1 PAG1 LOC100302640 SCAMP2 LGR4 FLJ36777 ANKFY1 MCOLN3 CD59 ZNF142 RPL23AP7 TMEM214 HPCAL4 ABHD17C SDAD1
PITPNA SNF8 BECN1 MRPL35 SCNM1 CXorf38 VWA8 MTHFSD LUC7L3 USB1 METTL2B ZNF780B ASAH2B LOC100129480 ACO1 MARK3 DIAPH3 GABRE ZNF324B LATS2 WNT7B VSIR COASY DMAC2L EPHB2
DENND6B FAM229B NSMF MZT2B CIBAR1 PROM1 ZNF148 TIMP2 ACSL1 CYTH4 FHIP1A VPS25 LOC374443 RAP1A FAM111B AAK1 HNRNPC MRS2 HSD17B10 CFAP36 WASHC5 GAR1 SP100 CCDC127 PAN3-AS1
PEX26 LRRC40 LRAT CDK11A HMGN2 SLC25A17 SLC29A1 ARMCX3 SLC35E4 SCAND2P LOC100616668 TRMT5 TMEM135 SNX4 CCDC120 COPS5 NMRK1 POM121C ENKD1 PWWP3B LOC84856 ACADS RBAK CDK11B FGF9
FAM185A ZNF26 LOC439994 GAMT CDC42SE2 AP4B1 ITPR2 MRPL28 OCRL DMKN POLR2J ZNF121 VPS39 TNKS2 ZNF416 GPS1 OLFML2A GEMIN6 ASCC2 PDIA6 PRCP MAB21L4 OLFML2B RFT1 PLXNA3
COMMD3 NFRKB DROSHA SAMD9 HLA-L DNTTIP1 PSPH METTL22 DNPH1 BAZ1B ZNF264 OXR1 DDIAS GSTK1 SDSL METTL6 DDHD2 CGNL1 C1orf116 SMARCD1 RAB25 PPM1K RTL8C PARL ABCD1
MRPS17 TLL2 CCNE1 RFC5 PLCXD1 PSRC1 SNX24 ESS2 MINDY3 TYW1B HIF1A TSR3 BOLA3 FBXW9 CLINT1 FRG1 SUFU ACTN4 TRIM65 PGS1 AP1M1 SLC30A9 TMEM185A LOC728323 MLPH
LOC147804 NMD3 RAB31 MLF1 IRF6 ASCC3 TRAPPC12 SCAI ARFGEF1 ZNF816-ZNF321P OSBPL7 S1PR2 LOC285074 PCSK4 IFT38 GOLT1A EFCAB10 GAL LOC728819 ARC FAM43A STYXL1 KIF11 CHMP6 FAM220A
CASTOR3P MIPOL1 NUDT6 ZNF562 RDX LOC100630923 EIF1B ADGRF1 SLC22A17 PDCD5 SKIC3 ZNF761 IL20RB NAE1 INTS9 GFUS ISCU ARHGAP18 POP5 LOXL1 GHDC ZNF525 UBE2G2 TCEA1 SNX19
ZNF182 TMEM8B DENND1A ELL3 KLHL7 WASHC2A ABHD3 DHX30 RPPH1 MKNK1 SNRK CBX8 NUDT8 REST TUBA4A DNAAF8 DCUN1D1 SCO1 UBQLN2 EMC8 RNF168 MBP SNX7 GPR39 EXOSC7
MED1 AK9 TMEM14A LOC100506844 TXNRD1 SLC30A4 VPS51 ZNF516 ZNF30 NAA20 FKTN USP6NL CPQ SEC14L2 FBXO22 COBLL1 PPARD PPP1R8 ADAP1 ACBD7 RMND5A DCTN6 ZNF595 CDC73 PCSK9
CAMLG PGAP6 NOL8 PXN DYM GET1 PIEZO1 CALCRL HCCS MBIP CCDC9B HM13 CYB5R5 NOB1 DGCR6L ADPRM PLEKHM3 FLJ37035 ZNF493 CD274 ZP3 SNRNP27 SNORA75 KIAA0319L DCP1B
PSMC1 PSMA3-AS1 LOC145216 PSMD6 GTF2H2C RNF144B UQCRC1 ZNF324 TASP1 CTNS MIR4442 FAM120C THAP5 ENOSF1 CWC15 TTC33 TUBGCP5 NSMCE3 RTBDN KCNJ12 MAGEB2 TMEM41A SLU7 VPS13D PSMB6
GTF2H1 RABGAP1 DDX24 NAAA ITM2C GMPR NPPC R3HCC1 PRSS30P GLMP STX12 TRIAP1 ZNF48 ZNHIT3 MIMS2 COMMD9 ZNF518B BLVRA C6orf52 TPP1 CHCHD2 NDUFB10 APPL1 RALGPS2 TMEM203
PTTG1 FSIP1 MSRB3 ENPP4 C14orf93 PRRC1 LOC388588 IL10RB PTPDC1 ATP5F1D CUTA ARL3 B4GALT7 ITGAX PISD CLEC16A POLR2I ANXA5 POLR3GL ZNF14 CLGN NEURL2 CFAP298 MTERF1 SPIN2B
TRMT2A COPS2 ZNF530 ZNF519 PTER RAB9A COMT ALDOA GOSR1 ARMH4 DIP2B ZBTB43 UBR2 UPF3B ZBTB49 TMED8 M6PR UBE2D1 HPF1 GSTM4 FAM241B CEP295 CEP78 P2RY1 BTBD6
MAN2B2 CIRSR SLC25A20 GADD45G RNGTT NSUN3 MMUT SNX6 ANK2 STAG3L4 RPS19BP1 MED12 GCA TMEM234 DHX38 PEX3 KDM3A EIF2AK2 STARD3NL ZNF197 LRRIQ3 TRAIP AGO1 ISCA2 LOC100507266
ZNF445 YPEL1 CAGE1 CDKL5 PRKX BRCA2 ZNF511 CCT8 AOPEP HES6 NSL1 LPAR3 NEMF OSBPL8 CWF19L1 RWDD3 ABCB7 PON3 APBB3 ZNF333 LOC100506428 ZDHHC1 NUP210 STK38L FAM66C
ACTR3B TEX22 GDPD1 ILRUN PRPF6 ZYG11B SLC37A3 SLC67A2 CAMK1D MAP4K5 AP3M1 TBC1D2B RFC3 CHAF1B ARFGAP2 ERN1 MYH14 ESYT2 AGL DENND11 SKIL C15orf40 SIAH1 PCYOX1 PCGF6
LTK NUFIP1 PAPLN CYP1A1 CCNB1 RBIS THAP9 HPD TECPR2 RFWD3 STAT6 POLD3 CHMP5 POLR1F RARS2 PLEKHA4 MIR4707 CEP131 CDKAL1 CNP PRSS23 APC FAM53B PLXNB3 NME9
ZNF554 CIB2 MCRIP2 MAK HPS3 PGBD1 ZNF718 UBE2G1 RAB17 UGGT1 RRAGB STX5 RHOT2

Gene list: POLR2AphosphoS5 HCT116 hg19
